microRNA set: CIAPIN1
Species: Homo sapiens
Database: miEAA, miRTarBase mature

microRNAs (48):
- hsa-miR-105-5p
- hsa-miR-1233-5p
- hsa-miR-1273h-5p
- hsa-miR-139-5p
- hsa-miR-149-3p
- hsa-miR-155-5p
- hsa-miR-187-5p
- hsa-miR-193b-3p
- hsa-miR-203a-5p
- hsa-miR-2110
- hsa-miR-221-3p
- hsa-miR-222-3p
- hsa-miR-2467-3p
- hsa-miR-30b-3p
- hsa-miR-3150a-3p
- hsa-miR-3179
- hsa-miR-3202
- hsa-miR-361-3p
- hsa-miR-3689a-3p
- hsa-miR-3689b-3p
- hsa-miR-3689c
- hsa-miR-3689d
- hsa-miR-4450
- hsa-miR-450a-2-3p
- hsa-miR-4533
- hsa-miR-4728-5p
- hsa-miR-486-3p
- hsa-miR-505-5p
- hsa-miR-520a-5p
- hsa-miR-525-5p
- hsa-miR-548v
- hsa-miR-6134
- hsa-miR-6763-5p
- hsa-miR-6778-5p
- hsa-miR-6779-5p
- hsa-miR-6780a-5p
- hsa-miR-6785-5p
- hsa-miR-6799-5p
- hsa-miR-6805-5p
- hsa-miR-6810-5p
- hsa-miR-6847-5p
- hsa-miR-6851-5p
- hsa-miR-6857-5p
- hsa-miR-6883-5p
- hsa-miR-7106-5p
- hsa-miR-765
- hsa-miR-7853-5p
- hsa-miR-92a-1-5p
